abnormal dendritic mushroom spine morphology
Mus musculus, Mouse Genome Informatics, Mammalian Phenotype annotations of single-gene genotypes

any structural anomaly of the dendritic spines that have a thin neck and large bulbous head

Identifier: MP:0020512
Parent terms: is a abnormal dendritic spine morphology

Genes whose perturbation gives this phenotype (10):
- Arhgap44 (Rho GTPase activating protein 44): Arhgap44<Gt(RRZ340)Byg>/Arhgap44<Gt(RRZ340)Byg> PMID:26969129
- Csmd3 (CUB and Sushi multiple domains 3): Csmd3<em1Yawa>/Csmd3<em1Yawa> PMID:35245678
- Frmd5 (FERM domain containing 5): Frmd5<em#Yuw>/Frmd5<em#Yuw> PMID:38228891
- Ftsj1 (FtsJ RNA 2'-O-methyltransferase 1): Ftsj1<tm1Tomik>/Y PMID:33771871
- Kdm5c (lysine demethylase 5C): Kdm5c<tm1.2Yshi>/Y PMID:26804915
- Kif3b (kinesin family member 3B): Kif3b<tm1Noh>/Kif3b<+> PMID:31746486
- Myt1l (myelin transcription factor 1-like): Myt1l<em1Jdd>/Myt1l<+> PMID:34614421
- Shank3 (SH3 and multiple ankyrin repeat domains 3): Shank3<tm2Gfng>/Shank3<tm2Gfng> PMID:30610205
- Smc3 (structural maintenance of chromosomes 3): Smc3<tm1.2Toshi>/Smc3<+> PMID:28408410
- Vrk2 (vaccinia related kinase 2): Vrk2<em9Gpt>/Vrk2<em9Gpt> PMID:37452335
